# lipoprotein particle binding

Organism: Danio rerio
Source: Gene Ontology annotations
Aspect: molecular function
Evidence codes: IBA biological aspect of ancestor

Binding to a lipoprotein particle. A lipoprotein particle, also known as a lipoprotein, is a clathrate complex consisting of a lipid enwrapped in a protein host without covalent binding in such a way that the complex has a hydrophilic outer surface consisting of all the protein and the polar ends of any phospholipids.

Genes annotated directly (1):
- ldlra (low density lipoprotein receptor a): enables, IBA

Further genes annotated to more specific terms (5):
- apoa1a (apolipoprotein A1a)
- colec12 (collectin subfamily member 12)
- ihhb (Indian hedgehog signaling molecule b)
- scarb1 (scavenger receptor class B, member 1)
- scarf1 (scavenger receptor class F, member 1)

Identifier: GO:0071813
Synonyms: plasma lipoprotein particle binding
Parent terms: is a protein-lipid complex binding
Child terms with annotated genes: high-density lipoprotein particle binding (1); low-density lipoprotein particle binding (3); very-low-density lipoprotein particle binding (1)
